Organism: Macaca mulatta
Source: Gene Ontology annotations
Aspect: biological process
Evidence codes: IEA electronic annotation

Genes annotated directly (1):
- RGN (regucalcin): involved in, IEA

GO term: L-ascorbic acid biosynthetic process
The chemical reactions and pathways resulting in the formation of L-ascorbic acid; L-ascorbic acid ionizes to give L-ascorbate, (2R)-2-[(1S)-1,2-dihydroxyethyl]-4-hydroxy-5-oxo-2,5-dihydrofuran-3-olate, which is required as a cofactor in the oxidation of prolyl residues to hydroxyprolyl, and other reactions.
Identifier: GO:0019853
Synonyms: ascorbate biosynthesis; ascorbate biosynthetic process; L-ascorbic acid anabolism; L-ascorbic acid biosynthesis; L-ascorbic acid formation; L-ascorbic acid synthesis
Parent terms: is a L-ascorbic acid metabolic process; is a water-soluble vitamin biosynthetic process; is a monosaccharide biosynthetic process; is a carboxylic acid biosynthetic process; is a lactone biosynthetic process
